Organism: Homo sapiens
Source: miEAA, miRWalk GO mature

microRNAs (18):
- hsa-let-7b-5p
- hsa-miR-106b-3p
- hsa-miR-107
- hsa-miR-137-3p
- hsa-miR-138-5p
- hsa-miR-148b-3p
- hsa-miR-155-5p
- hsa-miR-18a-5p
- hsa-miR-199b-5p
- hsa-miR-20a-5p
- hsa-miR-20b-5p
- hsa-miR-23b-3p
- hsa-miR-324-5p
- hsa-miR-33a-5p
- hsa-miR-424-5p
- hsa-miR-500a-5p
- hsa-miR-519c-3p
- hsa-miR-877-3p

microRNA set: GO0046886 positive regulation of hormone biosynthetic process
